PD233151
Homo sapiens, Probes & Drugs

Targets (9):
- HPGD (15-hydroxyprostaglandin dehydrogenase): biochemical pActivity 4.75
- KMT2A (lysine methyltransferase 2A): biochemical pActivity 5.0
- SKA: biochemical pActivity 5.97
- FFP: biochemical pActivity 5.25
- AMPC: biochemical pActivity 4.35
- HTT (huntingtin): biochemical pActivity 4.45
- KDM4E (lysine demethylase 4E): biochemical pActivity 4.65
- ALDH1A1 (aldehyde dehydrogenase 1 family member A1): biochemical pActivity 4.5
- MEN1 (menin 1): biochemical pActivity 5.0
